Organism: Homo sapiens
Source: Harmonizome dataset InterPro Predicted Protein Domain Annotations
Set type: protein domain
Association: protein-protein domain associations by sequence similarity to domain signatures
Measurement: association by computational motif search

Genes (217):
ZCRB1, PSPC1, U2AF1L4, HNRNPDL, RBM3, CELF3, PABPC5, RBM6, RBM43, RBPMS, SRSF11, RBFOX1, CELF1, RBM18, RBM14-RBM4, PABPC3, ENOX1, SYNCRIP, HNRNPAB, RBMS1, RALY, SRSF3, LARP4, PTBP1, RBM22,
CELF5, IGF2BP1, HNRNPM, HNRNPL, HNRNPD, U2SURP, ELAVL1, LOC101060301, MARF1, EIF3B, EIF3G, ACIN1, RNPC3, ZNF638, SRSF10, IGF2BP3, PPIL4, LARP4B, RBM47, NCBP2, RBMY1D, G3BP2, PABPC1, RBMY1A1, CELF6,
NOL8, RAVER2, RBM12B, SLTM, MSI2, CIRBP, RBM20, PABPN1L, RRP7A, RNPS1, HNRNPA3, SCAF4, ELAVL3, SRSF5, TUT1, RBMY1F, DAZ4, PPARGC1B, ELAVL2, RDM1, ZRSR2, EIF4B, TRNAU1AP, CNOT4, TARDBP,
RBM15, PUF60, HNRNPC, DND1, RBM26, RBMXL1, TRMT2A, CPSF7, RBM10, RBM4B, SYNJ2, A1CF, SF3B6, RBM42, RBFOX3, RBMY1E, TRA2A, RBM33, PTBP2, CSTF2, SYNJ1, RBM44, SCAF8, MYEF2, DAZ2,
RBM11, NELFE, SRSF2, RBM34, CSTF2T, RBM19, PABPN1, HNRNPCL2, HNRNPR, ESRP1, SRSF8, RBMS2, HTATSF1, NONO, RBM46, RBMXL2, SSB, SNRPB2, TNRC6C, CPEB3, SREK1, HNRNPA2B1, UHMK1, SF3B4, SLIRP,
SRSF12, RBFOX2, MSI1, HNRNPA1L2, RBMX2, U2AF2, CELF2, RBMS3, SETD1B, LOC102724594, SFPQ, RBM45, MATR3, SNRNP70, HNRNPH3, FUS, DAZ3, DAZAP1, HNRNPA0, RAVER1, SAFB2, SRSF6, RBM24, ENOX2, HNRNPLL,
PABPC1L, TRA2B, DAZL, RBPMS2, SNRPA, RBM5, RBM39, ELAVL4, SRSF4, RBM7, RBM4, PPARGC1A, TIAL1, IGF2BP2, TDRD10, PABPC1L2A, RBM23, RBMX, RBM28, EWSR1, PPRC1, SRSF9, CPEB1, SRSF1, RBM25,
ALYREF, NIFK, HNRNPH1, SNRNP35, BOLL, G3BP1, RBM27, NUCLEOLIN, RALYL, CPEB2, TIA1, CPSF6, RBM8A, RBM38, HNRNPA1, PPIE, SETD1A, RBM15B, DAZ1, PTBP3, HNRNPCL1, RBMY1B, LARP7, POLDIP3, CELF4,
TAF15, SPEN, CPEB4, SART3, MTHFSD, TNRC6A, HNRNPH2, EIF4H, SAFB, HNRNPF, PABPC4, SRSF7, RBM41, RBMXL3, ESRP2, RBM12, GRSF1

Set: RNA recognition motif domain
Link: https://www.ebi.ac.uk/interpro/entry/IPR000504
